# PMC7500592-pone.0239551.s001.xlsx-L24 down-DEG L24 Down-Regulated

Organism: Homo sapiens
Source: Enrichr library Rummagene signatures
Set type: gene sets mined from supplementary tables of open-access papers
Resource: https://rummagene.com/

Labelled down (690):
AADAT ABCC2 ABCG2 ABLIM1 ACSL5 ADAM12 ADAMTS12 ADAMTS16 ADGRF4 AFG1L AIFM2 AIM2 AK4 AK4P3 AKR1B10 AKR1B15 ALDH1B1 ALDH1L2 ALKBH8 ALPK2 ALYREF ANGPT1 ANGPTL2 ANK2 ANKFN1
ANKRD22 ANLN ANP32A ANP32CP ANP32E ANXA6 AOX1 AP1S3 APOBEC3B APOBEC3D APOBEC3F APOBEC3G APOBEC3H APOL1 APOL2 APOL6 ARHGAP11A ARHGAP19 ARHGAP22 ARHGAP31 ARHGEF10 ARHGEF6 ARL14EPL ARRDC4 ARSI
ASF1A ASF1B ASNS ASPM ATAD2 ATAD5 ATP1B1 AURKA AURKB AXL B3GALNT1 B3GNT5 BAALC BARD1 BCAT1 BCCIP BDH2 BID BIRC3 BIRC5 BLM BMAL2 BNC2 BNIP1 BOLA3
BORA BRCA1 BRCA2 BRIP1 BRIX1 BUB1B C3AR1 CA9 CALCRL CALHM5 CAP2 CASP1 CASP8 CBS CCDC167 CCDC34 CCDC74A CCDC74B CCL2 CCNA2 CCNB1 CCNB2 CCND1 CCNE2 CCNF
CCR1 CCRL2 CDC20 CDC25A CDC25C CDC45 CDC6 CDC7 CDCA2 CDCA3 CDCA5 CDCA7 CDCA8 CDK1 CDK2 CDKAL1 CDKN3 CEBPG CENPA CENPE CENPI CENPK CENPQ CENPU CENPW
CEP41 CEP55 CFI CHAC1 CHAF1A CHAF1B CHCHD6 CHEK1 CHRNA9 CIP2A CKAP2 CKAP2L CKAP4 CKS1B CLCF1 CLDN1 CLIC1 CLPP CLSPN CMKLR2 CNN3 CNOT9 COA6 COL1A2 COL5A1
COL5A2 COL6A3 COQ3 CORO2B CPA4 CPED1 CRABP2 CREB3L1 CSNK1G1 CTPS2 CYTH4 DBF4 DCLRE1A DCLRE1B DCPS DCTPP1 DDIAS DDR2 DDX46 DENND1B DEPDC1 DERA DGKG DIAPH3 DLGAP5
DNA2 DNAAF19 DNAJC15 DNAJC17 DNAJC22 DNAJC9 DPF1 DPYSL3 DSN1 DTL DTYMK E2F1 E2F3 E2F8 ECT2 EEF1E1 EGLN3 EIF4EBP1 ELMO1 ELOVL6 EMP2 ENG EPB41L4B EPHA2 EREG
ERGIC2 ERI2 ESCO2 ESRP1 EVA1A EXO1 EXOSC8 EXOSC9 F2RL2 F3 FABP5 FABP5P3 FAH FAIM FAIM2 FAM187A FANCA FANCC FANCD2 FANCG FANCI FAR2 FAS FBXO43 FBXO5
FEN1 FIBIN FIGN FIGNL1 FLNC FOSL1 FOXM1 FRMD4A FSBP FSCN1 FST GABPB1 GABRG3 GABRQ GBP1 GBP2 GBP3 GCNT2 GINS1 GINS2 GINS4 GJB2 GMNN GOT1 GPR19
GPR3 GPR39 GPR85 GPX8 GSAP GSTCD GTF3C6 GTSE1 GYPC GYS1 H1-1 H1-5 H2AC4 H2AC7 H2AC8 H2AX H2AZ1 H2BC11 H2BC13 H2BC5 HAS2 HDGF HDGFL3 HELLS HGF
HJURP HMMR HNRNPAB HOMER2 HROB HS3ST3A1 HSPB1 HSPB8 IARS1 IFI44L IFIT1 IFIT1B IFITM2 IFITM3 IGFBP3 IKZF2 IL1A IL1B IL20RB IL31RA IL7R INCENP INSYN2B JADE2 JPT2
KATNAL1 KCNN4 KCNT2 KDELR3 KIAA0040 KIAA1549L KIF11 KIF14 KIF15 KIF18B KIF20A KIF22 KIF23 KIF2C KIF4A KIF4B KIFC1 KLHL4 KNSTRN KNTC1 KPNA2 KRT15 LANCL3 LCLAT1 LEF1
LETM2 LIN9 LMAN2L LMNB1 LNX1 LOXL1 LOXL3 LRR1 LRRC34 LRRC49 LRRC8D LZIC MAD2L1 MANSC1 MAP2K6 MAPK10 MARCHF4 MARK1 MBNL3 MBOAT1 MCM10 MCM2 MCM3 MCM4 MCM5
MCM6 MCM7 MCM8 MCPH1 MELK MEST METAP1D METTL4 MFAP2 MGAM2 MILR1 MIS18A MIX23 MKI67 MLKL MLLT11 MMS22L MND1 MOCOS MORN4 MPP2 MPP4 MR1 MRPL13 MRPL23
MRPL39 MRPL42 MRPS18C MTBP MTFR2 MTHFD2 MTMR2 MYBL2 MYCBP MYH15 MYLK MYOF MYPN NACC1 NAV3 NCAPG NCAPG2 NCAPH NDC80 NDP NDUFAF5 NEK2 NELFCD NEMP2 NET1
NFATC2 NFIC NHLRC2 NHLRC3 NIBAN1 NLRP3 NME5 NMI NMNAT2 NMU NQO1 NRXN2 NUF2 NUP155 NUP205 NUSAP1 OAS1 OCIAD2 ORC1 ORC6 P2RY6 PADI3 PAK1IP1 PALMD PARP2
PARP8 PARPBP PBK PCDHB16 PCDHB6 PCDHB7 PCLAF PDCD1LG2 PDE5A PDGFRB PDK1 PDSS1 PER2 PER3 PFKFB4 PFN2 PGAM1 PGAM4 PGK1 PHF19 PHGDH PIGB PLAU PLCXD1 PLEK2
PLEKHA2 PLEKHG4 PLK1 PLK4 PLPP4 POGLUT3 POLA1 POLA2 POLD3 POLE2 POLQ PPIL1 PPP1R14B PPRC1 PPT1 PRC1 PRDM1 PRDX2 PRIM1 PRLR PRORP PRR5L PRRG4 PRRX1 PRSS1
PRSS2 PRSS3 PRSS3P2 PSAT1 PSMA3 PSMC3 PSMC3IP PSMD14 PSRC1 PTPA PTPN22 PTTG1 PTTG2 PTTG3P PXN RAB7B RACGAP1 RAD18 RAD51 RAD51AP1 RAD54B RAD54L RANBP1 RARB RARG
RBL1 RBMS3 RCAN1 RFC2 RFC3 RFC4 RFTN2 RFWD3 RGS20 RGS4 RIN3 RMI1 RMI2 RNASEH2A RNASEH2B RPL22L1 RPL39L RPS6KA4 RRM1 RRM2 RTKN2 RUMY1 RUMY2 RUMY3 RUMY4
RXFP2 S100A16 S100A3 SACK1D SAMD9L SASS6 SCARA3 SCFD2 SCN2A SDC1 SDC4 SEMA3A SENP1 SENP7 SEPTIN8 SEPTIN9 SERPIND1 SERPINE1 SERPINH1 SFXN4 SGO1 SGO2 SH3BGR SH3BP2 SHC1
SHCBP1 SHISAL1 SHLD3 SIGLEC15 SIRPA SIX4 SKA1 SKA2 SKP2 SLC14A1 SLC16A3 SLC19A1 SLC1A4 SLC22A5 SLC25A43 SLC29A1 SLC35B4 SLC6A9 SLC7A5 SLCO4A1 SLFN11 SLFN12 SLFN12L SLFN13 SLITRK6
SMAGP SMARCAL1 SMC2 SMC4 SNAP25 SNRPA1 SNRPD1 SNRPF SORBS2 SPAG5 SPARC SPC25 SPDL1 SPOCD1 SPRED3 SPRR2A SPRR2B SPRR2D SPRR2E SPRR2F SPRR2G SRSF3 SRSF7 SSBP1 SSX1
SSX2 SSX2B SSX3 SSX4 SSX4B SSX5 SSX6P SSX7 SSX8P SSX9P ST8SIA5 STIL SUV39H1 SVIL SYDE1 SYNC SYNPO SYTL2 TACC3 TANGO6 TBL1X TBL1Y TCERG1 TCF19 TFPI
TGFA TIMM21 TIMP3 TIMP4 TIPIN TK1 TLR1 TLR3 TLR4 TMCO4 TMEM109 TMEM117 TMEM154 TMEM156 TMEM237 TMEM255A TMEM62 TMEM97 TMPO TNFAIP2 TNFRSF9 TOE1 TOP2A TOPBP1 TPX2
TRA2B TRAPPC13 TRIB3 TRIM14 TRIP13 TSPAN1 TSPAN4 TTK TUBA4A TUBGCP3 TXNIP TXNRD2 TYMS UBE2C UBE2T UHRF1 USP1 USP18 USP41P VBP1 VEPH1 VRK1 WARS1 WDHD1 WDR76
XPOT XRCC2 XRCC4 ZBTB2 ZC3HAV1L ZC4H2 ZCCHC10 ZGRF1 ZHX2 ZMYND8 ZNF367 ZNF532 ZNF827 ZWILCH ZWINT

Study: PMC7500592
